AHRR
Homo sapiens, Harmonizome dataset Pathway Commons Protein-Protein Interactions

aryl-hydrocarbon receptor repressor. The protein encoded by this gene participates in the aryl hydrocarbon receptor (AhR) signaling cascade, which mediates dioxin toxicity, and is involved in regulation of cell growth and differentiation. It functions as a feedback modulator by repressing AhR-dependent gene expression. Alternatively spliced transcript variants encoding different isoforms have been described for this gene. [provided by RefSeq, Jun 2011] (NCBI Entrez Gene Database, 57491)

Link: http://www.ncbi.nlm.nih.gov/gene/57491
Set type: interacting protein
Association: protein-protein associations from low-throughput or high-throughput protein-protein interaction data
Measurement: association by data aggregation

Genes (114):
AAK1, ABL2, ACOX3, ACTB, ACTN4, ACVR1, ACVR2B, ADK, ALDOA, ALPK3, ANKRA2, ANXA2, AP2A1, ARNT, ATAD3B, ATF2, ATP5F1B, AURKA, AZI2, BMP2K, BRAF, BRD3, BRD4, BTK, C2CD5,
CAD, CAMK2G, CAMKK2, CCNH, CDK1, CDK2, CDK5, CDK7, CDK9, COQ8A, CSK, CSNK1A1, CSNK1D, CSNK1E, CSNK1G3, CSNK2A2, CSNK2B, DCTPP1, DOK2, DYRK1A, EIF3J, EPHB1, EPHB4, ESR1, FER,
GAK, GAPVD1, GSK3A, GSK3B, HCK, HDAC4, HDAC5, HIPK1, HRNR, HSP90AB1, INPPL1, JAK1, JAK2, KIT, LYN, MAP3K3, MAP3K4, MAP4K2, MAPK1, MAPK14, MAPK3, MAPK9, MARK2, MLLT1, MNAT1,
MTOR, NEK11, NEK9, NLK, NQO2, NTRK1, PAK4, PDE4A, PKMYT1, PKN1, PKN3, PLK4, PRKAA1, PRKAB2, PRKCB, PRKCQ, PRKD2, PRKDC, PTK2, PTK2B, RIPK2, RPS6KA1, SHC1, SIK2, SRRM2,
SYK, TANK, TAOK3, TBK1, TEC, TGFBR1, TMEM94, TNK1, TTN, TUBA1B, TYK2, ULK3, WEE1, YES1
